Organism: Homo sapiens
Source: Enrichr library BioPlex 2017
Set type: proteins that physically interact with the named protein or belong to its complex
Resource: http://bioplex.hms.harvard.edu/

Genes (22):
DDX23, GPHN, LSM4, LSM5, LSM6, N4BP2L2, NAA38, PRPF3, PRPF31, PRPF6, SART3, SNRNP200, SNRNP40, SNRPD2, SNRPE, SNRPF, SNRPG, SNRPN, SNU13, TMOD3, TUT1, ZGPAT

Gene list: PRPF4
